mRNA 3'-UTR binding
Candidozyma auris, Gene Ontology annotations

Binding to a 3' untranslated region of an mRNA molecule.

Identifier: GO:0003730
Synonyms: mRNA 3' UTR binding
Parent terms: is a mRNA binding
Child terms with annotated genes: mRNA 3'-UTR AU-rich region binding (1)
Aspect: molecular function
Evidence codes: IEA electronic annotation

Genes annotated directly (1):
- B9J08_001439: enables, IEA
